Organism: Homo sapiens
Source: Harmonizome dataset DisGeNET Gene-Disease Associations
Set type: disease
Association: gene-disease associations curated from genetic association studies
Measurement: genetic association by data aggregation from genome-wide association and other genetic association studies

Genes (52):
CPAP RAB27A PRPH2 TAPBP IL4 CST3 FOXA2 TNC MAPK14 CYP3A7 SFTPA2 GRAP2 IL6 FN1 ARSD SFTPC SFTPB CCN2 SFTPD PCYT1B IL18 CRK RAMAC ABCA4 ADCY9
SFTPA1 SLC22A4 RNF19A TNF ACE POLDIP2 NR3C1 ABCA3 CNMD F3 NPSR1 EDN1 TST HMOX1 AIMP2 LPCAT1 HMGB1 CHPT1 ITM2B HPGDS AHSA1 NOS3 IL10 TREM1 CYP3A5
MAPK1 MBL2

Gene set: Respiratory Distress Syndrome
disease cluster belonging to disease group unknown (Genetic Association Database)
Link: https://www.disgenet.org/browser/0/1/0/C0852283
